mitotic actomyosin contractile ring, proximal layer
Candidozyma auris, Gene Ontology annotations

The region of the mitotic actomyosin ring adjacent to the plasma membrane where membrane bound scaffolds are located.

Identifier: GO:0120104
Synonyms: actomyosin contractile ring, proximal layer
Parent terms: is a cellular anatomical structure; part of mitotic actomyosin contractile ring
Aspect: cellular component
Evidence codes: IEA electronic annotation

Genes annotated directly: located in, IEA (9):
- B9J08_004935
- B9J08_001463
- B9J08_003359
- B9J08_000945
- B9J08_004138
- ACT1 (actin)
- B9J08_002323
- CDC10 (septin CDC10)
- B9J08_002838
